# ectodermal dysplasia 10B, hypohidrotic/hair/tooth type, autosomal recessive

Organism: Homo sapiens
Source: GenCC gene-disease validity submissions

Genes (1):
- EDAR (ectodysplasin A receptor): definitive (autosomal recessive, Ambry Genetics); strong (autosomal recessive, Labcorp Genetics (formerly Invitae)) PMID:10431241 PMID:10431242; definitive (autosomal recessive, G2P) PMID:10431241 PMID:15373768; definitive (autosomal dominant, G2P) PMID:10431241 PMID:16435307; 1 more

Identifier: MONDO:0009147
